Organism: Sus scrofa
Source: Gene Ontology annotations
Aspect: biological process
Evidence codes: IBA biological aspect of ancestor; IEA electronic annotation; ISS sequence or structural similarity

Genes annotated directly (5):
- ADGRG1 (adhesion G protein-coupled receptor G1): involved in, IEA
- CELA2 (chymotrypsin like elastase 2): involved in, ISS; IBA
- PRKCA (protein kinase C alpha): involved in, IEA
- PRKCQ (protein kinase C theta): involved in, IEA
- SYK (spleen associated tyrosine kinase): involved in, IEA; ISS

Further genes annotated to more specific terms (11):
F11R, ADAMTS18, SH2B3, TMX1, C1QTNF1, EMILIN2, MMRN1, ALOX12, SERPINE2, CD9, PDPN

GO term: regulation of platelet aggregation
Any process that modulates the rate, frequency or extent of platelet aggregation. Platelet aggregation is the adhesion of one platelet to one or more other platelets via adhesion molecules.
Identifier: GO:0090330
Parent terms: is a regulation of platelet activation; is a regulation of homotypic cell-cell adhesion
Regulates: regulates platelet aggregation
Child terms with annotated genes: negative regulation of platelet aggregation (7); positive regulation of platelet aggregation (4)
